Relations of Homo sapiens PAQR4 in curated interaction databases, through Pathway Commons

PAQR4 interacts with CDK4 (BioGRID) [PMID 28992327]; FAM136A (IntAct/BioGRID) [PMID 28514442, 33961781]; KCNA2 (BioGRID) [PMID 33961781]; KEAP1 (BioGRID) [PMID 32206121]; NFE2L2 (BioGRID) [PMID 32206121]; NOTCH1 (BioGRID) [PMID 27229929]; SKP2 (BioGRID) [PMID 28992327]; TIMM8A (BioGRID) [PMID 33961781]; TRIM25 (BioGRID) [PMID 29117863].